Organism: Homo sapiens
Source: miEAA, miRTarBase mature

microRNAs (9):
- hsa-miR-6740-3p
- hsa-miR-942-5p
- hsa-miR-136-5p
- hsa-miR-6729-3p
- hsa-miR-4286
- hsa-miR-511-5p
- hsa-miR-519e-5p
- hsa-miR-1224-3p
- hsa-miR-515-5p

microRNA set: FCGR3B
